extracellular matrix organization (GO:0030198)
Caenorhabditis elegans, WormEnrichr library GO Biological Process GeneRIF

Set type: genes linked to the term through PubMed papers that mention both

Genes (9):
act-1, cdc-42, let-653, lpr-1, lpr-3, madd-4, mec-4, ost-1, sid-3
